Organism: Homo sapiens
Source: Harmonizome dataset Pathway Commons Protein-Protein Interactions
Set type: interacting protein
Association: protein-protein associations from low-throughput or high-throughput protein-protein interaction data
Measurement: association by data aggregation

Genes (8):
- ADRB2 (adrenoceptor beta 2)
- MC2R (melanocortin 2 receptor)
- MC4R (melanocortin 4 receptor)
- APP (amyloid beta precursor protein)
- MRAP (melanocortin 2 receptor accessory protein)
- MC5R (melanocortin 5 receptor)
- MC1R (melanocortin 1 receptor)
- MC3R (melanocortin 3 receptor)

Set: MRAP2
melanocortin 2 receptor accessory protein 2.  (NCBI Entrez Gene Database, 112609)
Link: http://www.ncbi.nlm.nih.gov/gene/112609
